# Large MAF bZIP transcription factor family

Organism: Homo sapiens
Source: HGNC gene groups

References: PMID:33762508.

Members (4):
- MAFA (MAF bZIP transcription factor A)
- NRL (neural retina leucine zipper)
- MAFB (MAF bZIP transcription factor B)
- MAF (MAF bZIP transcription factor)

Identifier: HGNC group 2264
Parent terms: subgroup of MAF bZIP transcription factor family  (MAF)
